Gene list: external encapsulating structure
Species: Homo sapiens
Database: Harmonizome dataset COMPARTMENTS Curated Protein Localization Evidence Scores
Description: A structure that lies outside the plasma membrane and surrounds the entire cell. (Gene Ontology, GO_0030312)
Set type: cellular component
Association: protein-cellular component associations by integrating evidence from manual literature curation
Measurement: association by literature curation

Genes (10):
B4GALT1, CRIPTO, CAMP, DEFB126, SGMS2, ITGA2, SLC11A1, P2RX1, DAG1, OVGP1
